Compound: PD231448
Species: Homo sapiens
Database: Probes & Drugs

Targets (5):
- ALDH1A1 (aldehyde dehydrogenase 1 family member A1): biochemical pActivity 4.4
- FBXO3 (F-box protein 3): biochemical pActivity 4.75
- FFP: biochemical pActivity 4.3
- GAA (alpha glucosidase): biochemical pActivity 6.05
- TGR: biochemical pActivity 4.35
